GO term: TRC complex
Species: Bos taurus
Database: Gene Ontology annotations
Description: A protein complex found in yeast that contains GET4, MDY2 (GET5), SGT2, and at least two heat shock proteins, HSP104 and YBR137W. The TRC complex transfers tail-anchored (TA) proteins to GET3 for targeting to the endoplasmic reticulum membrane.
Identifier: GO:0072380
Synonyms: TMD recognition complex
Parent terms: is a ER membrane insertion complex
Aspect: cellular component
Evidence codes: IBA biological aspect of ancestor

Genes annotated directly (2):
- SGTB (small glutamine rich tetratricopeptide repeat co-chaperone beta): part of, IBA
- SGTA (small glutamine rich tetratricopeptide repeat co-chaperone alpha): part of, IBA
